microRNA set: positive regulation of long-term synaptic potentiation (GO:1900273)
Species: Homo sapiens
Database: miEAA, GO Annotations indirect mature

microRNAs (243):
hsa-let-7a-2-3p hsa-let-7a-5p hsa-let-7b-5p hsa-let-7d-5p hsa-let-7g-3p hsa-miR-101-3p hsa-miR-106a-5p hsa-miR-106b-5p hsa-miR-10a-5p hsa-miR-122-5p hsa-miR-1229-5p hsa-miR-1233-5p hsa-miR-1238-3p hsa-miR-1249-5p hsa-miR-1252-3p hsa-miR-1253 hsa-miR-125a-3p hsa-miR-1260b hsa-miR-1267 hsa-miR-127-5p hsa-miR-1273h-5p hsa-miR-1276 hsa-miR-1279 hsa-miR-128-1-5p hsa-miR-128-2-5p
hsa-miR-128-3p hsa-miR-129-1-3p hsa-miR-129-2-3p hsa-miR-129-5p hsa-miR-130a-3p hsa-miR-132-3p hsa-miR-138-5p hsa-miR-140-3p hsa-miR-143-5p hsa-miR-144-3p hsa-miR-146a-5p hsa-miR-146b-5p hsa-miR-149-3p hsa-miR-150-5p hsa-miR-154-3p hsa-miR-15a-5p hsa-miR-15b-5p hsa-miR-16-5p hsa-miR-17-5p hsa-miR-1827 hsa-miR-185-5p hsa-miR-190a-3p hsa-miR-1910-3p hsa-miR-1914-3p hsa-miR-192-5p
hsa-miR-195-5p hsa-miR-196a-5p hsa-miR-197-5p hsa-miR-208a-3p hsa-miR-208b-3p hsa-miR-20a-5p hsa-miR-20b-5p hsa-miR-2116-3p hsa-miR-212-3p hsa-miR-214-5p hsa-miR-215-5p hsa-miR-218-5p hsa-miR-222-3p hsa-miR-223-5p hsa-miR-224-3p hsa-miR-24-3p hsa-miR-26b-5p hsa-miR-297 hsa-miR-298 hsa-miR-299-3p hsa-miR-302b-5p hsa-miR-302d-5p hsa-miR-30b-3p hsa-miR-3120-3p hsa-miR-3132
hsa-miR-3184-5p hsa-miR-320a-3p hsa-miR-328-3p hsa-miR-331-3p hsa-miR-335-5p hsa-miR-34a-5p hsa-miR-34c-5p hsa-miR-3606-5p hsa-miR-3617-5p hsa-miR-3620-3p hsa-miR-3646 hsa-miR-3650 hsa-miR-3658 hsa-miR-3659 hsa-miR-3662 hsa-miR-3665 hsa-miR-367-5p hsa-miR-3672 hsa-miR-3688-3p hsa-miR-3688-5p hsa-miR-3689a-3p hsa-miR-3689b-3p hsa-miR-3689c hsa-miR-383-3p hsa-miR-3908
hsa-miR-3924 hsa-miR-3925-5p hsa-miR-3978 hsa-miR-412-3p hsa-miR-423-3p hsa-miR-423-5p hsa-miR-424-3p hsa-miR-424-5p hsa-miR-4251 hsa-miR-4282 hsa-miR-4284 hsa-miR-4294 hsa-miR-4303 hsa-miR-4311 hsa-miR-432-5p hsa-miR-4329 hsa-miR-4423-5p hsa-miR-4466 hsa-miR-4484 hsa-miR-4491 hsa-miR-4493 hsa-miR-4495 hsa-miR-449a hsa-miR-449b-5p hsa-miR-455-3p
hsa-miR-4635 hsa-miR-4649-3p hsa-miR-4657 hsa-miR-4658 hsa-miR-4698 hsa-miR-4709-3p hsa-miR-4712-3p hsa-miR-4713-5p hsa-miR-4728-5p hsa-miR-4736 hsa-miR-4743-5p hsa-miR-4746-3p hsa-miR-4762-3p hsa-miR-4779 hsa-miR-4786-5p hsa-miR-4790-3p hsa-miR-484 hsa-miR-487a-3p hsa-miR-490-5p hsa-miR-497-5p hsa-miR-499a-5p hsa-miR-500a-5p hsa-miR-5011-5p hsa-miR-504-3p hsa-miR-5087
hsa-miR-5093 hsa-miR-5186 hsa-miR-5194 hsa-miR-519d-3p hsa-miR-520c-3p hsa-miR-522-3p hsa-miR-526b-5p hsa-miR-532-3p hsa-miR-541-5p hsa-miR-544a hsa-miR-545-5p hsa-miR-548a-3p hsa-miR-548ad-3p hsa-miR-548ar-3p hsa-miR-548au-3p hsa-miR-548az-3p hsa-miR-548e-3p hsa-miR-548e-5p hsa-miR-548f-3p hsa-miR-551b-5p hsa-miR-552-3p hsa-miR-5582-3p hsa-miR-5584-5p hsa-miR-567 hsa-miR-5693
hsa-miR-5696 hsa-miR-5698 hsa-miR-574-5p hsa-miR-578 hsa-miR-579-3p hsa-miR-580-3p hsa-miR-583 hsa-miR-605-3p hsa-miR-6073 hsa-miR-6077 hsa-miR-6126 hsa-miR-641 hsa-miR-642a-5p hsa-miR-646 hsa-miR-6501-5p hsa-miR-6502-3p hsa-miR-6504-3p hsa-miR-6511a-5p hsa-miR-6514-3p hsa-miR-664b-3p hsa-miR-670-3p hsa-miR-6734-5p hsa-miR-6738-5p hsa-miR-675-5p hsa-miR-6752-3p
hsa-miR-6761-5p hsa-miR-6770-5p hsa-miR-6778-5p hsa-miR-6779-5p hsa-miR-6780a-3p hsa-miR-6780a-5p hsa-miR-6781-5p hsa-miR-6785-5p hsa-miR-6790-5p hsa-miR-6797-5p hsa-miR-6799-5p hsa-miR-6811-3p hsa-miR-6812-3p hsa-miR-6814-5p hsa-miR-6838-5p hsa-miR-6847-3p hsa-miR-6864-3p hsa-miR-6881-3p hsa-miR-6883-5p hsa-miR-7-5p hsa-miR-7106-3p hsa-miR-7106-5p hsa-miR-7111-3p hsa-miR-7113-3p hsa-miR-7150
hsa-miR-7153-5p hsa-miR-7161-3p hsa-miR-744-3p hsa-miR-765 hsa-miR-769-5p hsa-miR-7843-3p hsa-miR-7856-5p hsa-miR-7977 hsa-miR-8055 hsa-miR-8057 hsa-miR-8069 hsa-miR-8075 hsa-miR-877-5p hsa-miR-891a-3p hsa-miR-92a-3p hsa-miR-93-5p hsa-miR-944 hsa-miR-9500
